GO term: TRAPPI protein complex
Species: Saccharomyces cerevisiae S288C
Database: Gene Ontology annotations
Description: A complex that tethers COPII vesicles at ER-Golgi intermediate compartment. Its role in this part of the vesicular transport may start at the ER exit sites. Binds to a component of the COPII coat. In yeast it includes the following subunits: Bet3 (as homodimer), Bet5, Trs20, Trs23, Trs31, Trs33 which are regarded as the core subunits of all TRAPP complexes in yeast.
Identifier: GO:1990070
Synonyms: TRAPP core complex
Parent terms: is a TRAPP complex; part of endoplasmic reticulum-Golgi intermediate compartment
Aspect: cellular component
Evidence codes: IBA biological aspect of ancestor; IDA direct assay; IPI physical interaction

Genes annotated directly (6):
- TRS33 (Trs33p): part of, IDA PMID:11239471; IPI PMID:11239471
- TRS23 (TRAPP subunit TRS23): part of, IDA PMID:11239471; IPI PMID:11239471
- BET3 (TRAPP complex core subunit BET3): part of, IDA PMID:11239471; IPI PMID:11239471
- TRS31 (TRAPP subunit TRS31): part of, IDA PMID:11239471; IPI PMID:11239471; IBA
- TRS20 (TRAPP subunit TRS20): part of, IDA PMID:11239471; IPI PMID:11239471
- BET5 (TRAPP subunit BET5): part of, IDA PMID:11239471; IPI PMID:11239471
